hsa-miR-376c
Homo sapiens, Harmonizome dataset TargetScan Predicted Nonconserved microRNA Targets

Link: http://www.targetscan.org/cgi-bin/targetscan/vert_70/targetscan.cgi?mirg=hsa-miR-376c
Set type: microRNA
Association: target gene-microRNA associations predicted using nonconserved miRNA seed sequences
Measurement: association by computational motif search

Genes (322):
TAF5L, SLC35D2, TMEM252, ZNF33A, ABRACL, CMKLR2, PIRT, ZNF681, GRHL3, RNF103, ZNF680, GLT6D1, FKBP1A, OPA3, NKTR, FHDC1, CCDC144NL, OSGIN2, IL2, TMEM60, PDE3B, PHLDA2, DNMBP, HIF1A, ZNF714,
EPGN, IL1RAP, ASPH, SYNJ1, ARL1, PSPC1, KCNJ16, PTGR3, SLC25A43, TKTL2, SHQ1, ACTC1, ZNF799, TNN, KLHDC1, AMTN, CCER1, DYNLT5, ZNF443, PRNP, PTPN20, PARP4, MSL3, IL17RA, RHAG,
SPATA31A3, MLLT11, TVP23B, TVP23C, H2AJ, SPATA31A1, TTBK2, SPATA31A6, SPATA31A5, TMEM236, DIAPH3, ZSCAN29, CEACAM1, PRDX3, TMTC2, SPATA31A7, CA2, SLC26A4, SEPTIN14, GSTA4, WARS1, ZBED11, SH2D1B, SPATA31C1, PRSS35,
OR2C3, SPATA31C2, TTC39B, IFT70A, CHUK, DGKI, NEIL3, EDN1, LYRM9, ANXA1, FAM114A1, CLEC4E, SKIC3, FAABTP, YLPM1, UGT2B15, RANBP2, POLR3G, PABPC5, TTN, CFDP1, UQCRH, TAS2R20, PAPSS2, EML1,
GRSF1, C1S, UQCRHL, TNFAIP6, HERPUD1, RFTN2, MFAP5, SLC7A2, OMA1, CATSPERE, SRI, ACAT1, ZNF322P1, UGT2B17, KIAA1210, ERCC8, TBC1D8, COL4A3, ZSCAN31, MPHOSPH8, SLC7A11, IQCJ, FAM174A, NTN4, DKK2,
MRTFB, SIKE1, TMEM33, FAM161B, ATP4B, SCAMP2, FBXL14, EAF1, WDR64, LRRC31, SAMD8, TLR5, C3orf52, MANSC1, CH25H, APC, ENPEP, KANK1, TMEM17, IFNLR1, AKNAD1, RBM8A, CLDN22, BUB3, ARMCX5-GPRASP2,
MYBL1, KALRN, GRAMD1C, IAPP, CXCL2, CFAP161, TNS3, CXCL1, IL17RB, ZNF175, GPRASP2, NEUROD1, N4BP2L1, PDCL, TOMM22, EXOC8, ZNF829, EPB41L4B, LPAR3, ZNF750, PTGES3, PRR23A, AURKA, DNAJA2, BOD1L1,
DNAJC19, TEK, CFAP20, AGBL2, ZBED8, SLC26A2, SLC13A1, CPPED1, ZNF92, SPDYE1, KATNAL1, DACH2, PCDHB16, NUP210, ANGEL1, TRMT6, PCDH19, SLC38A2, PRDX2, H6PD, ANK2, SPRY1, CX3CR1, ZNF527, ITIH6,
SYNM, PGR, XRN1, POGLUT3, CEP19, SLC16A9, CALR3, FNBP4, TM2D3, SCN11A, CTAGE1, PRRC1, CTSC, PHKA1, PDGFC, HAPLN1, NKX3-1, NAA30, RNF187, CCDC15, MYPN, TSLP, TRPC6, CCNB3, CASP7,
SFXN5, ZNF736, MKX, PAX4, TESK2, ANKRD46, CYP20A1, INPP4A, YY2, ARHGEF38, LGI2, CDHR1, MRS2, TOMM5, MAMDC2, MRPS18C, OLIG1, PMP2, BRWD3, MRPL49, RALYL, NAPEPLD, GALNT3, GCNA, PLSCR4,
ZNF493, SENP6, FAM199X, SRXN1, OR11A1, ISL1, KIAA0408, SERPINA5, ZNF394, DLC1, MYOT, HBS1L, GCSAML, SPHKAP, SACS, WASHC3, HDAC9, MTCL3, SCPEP1, SMYD1, KLHL9, SMURF1, SNX9, SYT16, ITGA6,
ZFP62, KIF9, SGK2, WDR89, UGT2A1, CCDC112, MAPRE1, TMEM71, NOLC1, ADGRL4, CDH9, INA, SEC22C, CREM, SMCR8, SLC18A2, EFCAB5, PANK3, UGT2A2, TMEM80, SYF2, NIN, CD47, FAM149A, ABCC9,
PTPRC, SLC17A5, PHF20, TUBGCP3, APIP, PHF20L1, FCHSD2, AK9, GGCT, SBNO1, ADGRF2P, PPP2R5A, CD86, TRIM65, CXCL16, FAM216B, RMI1, FZD1, LANCL1, ZNF274, METTL4, DNAJC24
